Organism: Saccharomyces cerevisiae S288C
Source: Alliance of Genome Resources disease annotations
Evidence codes: IEA electronic annotation

Associated genes (5):
- JHD2 (histone demethylase): implicated via orthology, IEA based on KDM5A (Hsa)
- MET13 (methylenetetrahydrofolate reductase (NAD(P)H) MET13): implicated via orthology, IEA based on MTHFR (Hsa)
- PRE3 (proteasome core particle subunit beta 1): implicated via orthology, IEA based on PSMB9 (Hsa)
- MET12 (methylenetetrahydrofolate reductase (NAD(P)H) MET12): implicated via orthology, IEA based on MTHFR (Hsa)
- ECM5 (Ecm5p): implicated via orthology, IEA based on KDM5A (Hsa)

Disease: ankylosing spondylitis
An arthritis that results in inflammation in the joints of the spine and pelvis. The disease has symptom pain, has symptom stiffness in the spine, has symptom stiffness in the neck, has symptom stiffness in the hips, has symptom stiffness in the jaw and has symptom stiffness in the rib cage.
Identifier: DOID:7147
Synonyms: ankylosing spondylarthritides; ankylosing spondylarthritis; ankylosing spondyloarthritides; ankylosing spondyloarthritis; Bechterew's disease; Bechterew Disease
Parent terms: is a autoimmune disease of musculoskeletal system; is a ankylosis; is a primary immunodeficiency disease; is a spondylitis; is a arthritis
